microRNA set: Sox2
Species: Mus musculus
Database: miEAA, miRTarBase mature

microRNAs (6):
mmu-miR-134-5p, mmu-miR-138-5p, mmu-miR-200c-3p, mmu-miR-21a-5p, mmu-miR-29b-3p, mmu-miR-709
